microRNA set: GO0034130 toll like receptor 1 signaling pathway
Species: Homo sapiens
Database: miEAA, miRWalk GO mature

microRNAs (138):
- hsa-let-7a-5p
- hsa-let-7b-5p
- hsa-let-7c-5p
- hsa-let-7f-5p
- hsa-let-7g-5p
- hsa-let-7i
- hsa-let-7i-5p
- hsa-miR-1-3p
- hsa-miR-100-5p
- hsa-miR-101-3p
- hsa-miR-103a-3p
- hsa-miR-105-5p
- hsa-miR-106a-5p
- hsa-miR-106b-5p
- hsa-miR-10a-5p
- hsa-miR-122-5p
- hsa-miR-1226-3p
- hsa-miR-1226-5p
- hsa-miR-1229-3p
- hsa-miR-124-3p
- hsa-miR-125a-5p
- hsa-miR-125b-5p
- hsa-miR-128-3p
- hsa-miR-1287-5p
- hsa-miR-1296-5p
- hsa-miR-132-3p
- hsa-miR-139-5p
- hsa-miR-140-3p
- hsa-miR-141-3p
- hsa-miR-143-3p
- hsa-miR-145-5p
- hsa-miR-146a-5p
- hsa-miR-146b-5p
- hsa-miR-148a-3p
- hsa-miR-148b-5p
- hsa-miR-149-5p
- hsa-miR-151a-3p
- hsa-miR-151a-5p
- hsa-miR-155-5p
- hsa-miR-15a-5p
- hsa-miR-15b-5p
- hsa-miR-16-5p
- hsa-miR-17-5p
- hsa-miR-181a-5p
- hsa-miR-181b-5p
- hsa-miR-182-5p
- hsa-miR-185-5p
- hsa-miR-186-5p
- hsa-miR-18a-3p
- hsa-miR-18a-5p
- hsa-miR-192-5p
- hsa-miR-193b-3p
- hsa-miR-195-5p
- hsa-miR-196a-5p
- hsa-miR-199a-3p
- hsa-miR-199a-5p
- hsa-miR-19a-3p
- hsa-miR-19b-3p
- hsa-miR-200a-3p
- hsa-miR-200b-3p
- hsa-miR-200c-3p
- hsa-miR-203a-3p
- hsa-miR-20a-5p
- hsa-miR-21-5p
- hsa-miR-210-3p
- hsa-miR-214-3p
- hsa-miR-215-5p
- hsa-miR-218-5p
- hsa-miR-221-3p
- hsa-miR-222-3p
- hsa-miR-223-3p
- hsa-miR-23a-5p
- hsa-miR-23b-3p
- hsa-miR-24-3p
- hsa-miR-25-3p
- hsa-miR-26a-5p
- hsa-miR-26b-5p
- hsa-miR-27a-3p
- hsa-miR-27b-3p
- hsa-miR-28-5p
- hsa-miR-296-3p
- hsa-miR-29a-3p
- hsa-miR-29b-3p
- hsa-miR-29c-3p
- hsa-miR-30a-3p
- hsa-miR-30a-5p
- hsa-miR-30b-5p
- hsa-miR-30c-5p
- hsa-miR-30d-5p
- hsa-miR-30e-3p
- hsa-miR-30e-5p
- hsa-miR-31-5p
- hsa-miR-320a-3p
- hsa-miR-320b
- hsa-miR-324-3p
- hsa-miR-324-5p
- hsa-miR-328-3p
- hsa-miR-330-5p
- hsa-miR-335-5p
- hsa-miR-33a-5p
- hsa-miR-340-5p
- hsa-miR-342-3p
- hsa-miR-346
- hsa-miR-34a-5p
- hsa-miR-34b-5p
- hsa-miR-361-5p
- hsa-miR-373-3p
- hsa-miR-374b-5p
- hsa-miR-375-3p
- hsa-miR-378a-3p
- hsa-miR-421
- hsa-miR-423-3p
- hsa-miR-423-5p
- hsa-miR-424-5p
- hsa-miR-425-5p
- hsa-miR-483-5p
- hsa-miR-484
- hsa-miR-497-5p
- hsa-miR-503-5p
- hsa-miR-590-3p
- hsa-miR-615-3p
- hsa-miR-663a
- hsa-miR-7-5p
- hsa-miR-744-5p
- hsa-miR-760
- hsa-miR-766-3p
- hsa-miR-769-3p
- hsa-miR-769-5p
- hsa-miR-877-5p
- hsa-miR-9-5p
- hsa-miR-92a-1-5p
- hsa-miR-92a-3p
- hsa-miR-92b-3p
- hsa-miR-93-3p
- hsa-miR-93-5p
- hsa-miR-96-5p
- hsa-miR-98-5p
- hsa-miR-99a-5p
